DISEASES Curated Gene-Disease Association Evidence Scores
Organism: Homo sapiens
Source: Harmonizome
disease gene evidence scores by manual literature curation

ATP7A (menkes disease; OMIM mapping confirmed by DO. [SN]. (Human Disease Ontology, DOID_1838))
BRAF, KRAS, NRAS, PTPN11, RAF1, SOS1 (noonan syndrome; OMIM mapping confirmed by DO. [SN]. (Human Disease Ontology, DOID_3490))
HEXA, HEXB (gangliosidosis gm2)
TAF1 (generalized dystonia; A dystonia that affects most or all of the body. (Human Disease Ontology, DOID_0050835))
BRAF (langerhans-cell histiocytosis; A histiocytosis that is characterized by clonal proliferation of Langerhans cells. (Human Disease Ontology, DOID_2571))
TSC1, TSC2 (lymphangioleiomyomatosis)
NF1, NF2 (neurofibromatosis; The presence of multiple cutaneous neurofibromas. (Human Phenotype Ontology, HP_0001067))
HYCC1 (liver carcinoma; A liver cancer that has_material_basis_in epithelial cells. (Human Disease Ontology, DOID_686))
PTEN (bannayan-riley-ruvalcaba syndrome; OMIM mapping confirmed by DO. [SN]. (Human Disease Ontology, DOID_0050657))
DLL3, HES7, LFNG, MESP2 (spondylocostal dysostosis; A dysostosis that results_in abnormal development located_in vertebrae or located_in ribs. The bones of the spine do not develop properly, which causes them to be misshapen and abnormally joined together. (Human Disease Ontology, DOID_0050568))
MECP2 (rett syndrome; A pervasive developmental disease that is a neurological and developmental disorder that mostly occurs in females and is caused_by a mutation on the MECP2 gene on the X chromosome. Infants with Rett syndrome seem to grow and develop normally at first, but then stop developing and even lose skills and abilities. (Human Disease Ontology, DOID_1206))
CP (aceruloplasminemia; An iron metabolism disease that has_material_basis_in a mutation in the ceruloplasmin gene characterized by progressive neurodegeneration of the retina and basal ganglia and diabetes mellitus. (Human Disease Ontology, DOID_0050711))
ACAN (osteochondritis dissecans; An ischemic bone disease that results_in necrosis located_in epiphysis. (Human Disease Ontology, DOID_84))
COL11A1, COL11A2, COL2A1, COL9A1, COL9A2 (stickler syndrome; OMIM mapping confirmed by DO. [SN]. (Human Disease Ontology, DOID_0080046))
CDKN2A, CDKN2B, CHEK2, TP53 (li-fraumeni syndrome; An autosomal dominant disease characterized by increases risk of developing several types of cancer, including breast cancer, osteosarcomata and soft tissue sarcomata. (Human Disease Ontology, DOID_3012))
VHL (hemangioma; A cell type benign neoplasm that has_physical_basis_in endothelial cells that line blood vessels and is characterised by increased number of normal or abnormal vessels filled with blood. (Human Disease Ontology, DOID_255))
EZH2, ZNF169 (weaver syndrome; OMIM mapping confirmed by DO. [LS]. (Human Disease Ontology, DOID_14731))
FOXC1, PITX2 (axenfeld-rieger syndrome; An autosomal dominant disease characterized by abnormalities of the front part of the eye, the anterior segment. (Human Disease Ontology, DOID_14686))
IVD (isovaleric acidemia; An organic acidemia that disrupts or prevents normal metabolism of the branched-chain amino acid leucine. (Human Disease Ontology, DOID_14753))
NOTCH3 (cadasil)
CLCNKB, SLC12A3 (gitelman syndrome; OMIM mapping confirmed by DO. [SN]. (Human Disease Ontology, DOID_0050450))
NPC1, NPC2, SMPD1 (niemann-pick disease; OMIM mapping confirmed by DO. [SN]. (Human Disease Ontology, DOID_14504))
SAG (uveitis)
CACNA1A, CACNB4, KCNA1, SLC1A3 (episodic ataxia; A neuromuscular disease characterized by sporadic bouts of ataxia with or without continuous muscle movement. (Human Disease Ontology, DOID_963))
GALE, GALK1, GALT (galactosemia; A carbohydrate metabolic disorder that involves a defect in galactose metabolism resulting in toxic levels of galactose 1-phosphate in various tissues. (Human Disease Ontology, DOID_9870))
COL2A1 (kniest dysplasia; An osteochondrodysplasia that has_material_basis_in a mutation in the COL2A1 gene which results_in dwarfism with a short trunk and limbs as well as vision and hearing problems. The disease has_symptom large joints, has_symptom wide set eyes, has_symptom round flat face. (Human Disease Ontology, DOID_0080045))
ARID1A, ARID1B, SMARCA4, SMARCB1, SMARCE1 (coffin-siris syndrome; A genetic disease that is characterized by underdevelopment of the tips of fingers or toes, underdevelopment or abscense of finger or toe nails and developmental disability. (Human Disease Ontology, DOID_1925))
CHN1 (hyperopia)
ERAP1, HLA-B, IL1A, IL23R (ankylosing spondylitis; A bone inflammation disease that results_in inflammation in the joints of the spine and pelvis. The disease has_symptom pain, has_symptom stiffness in the spine, has_symptom stiffness in the neck, has_symptom stiffness in the hips, has_symptom stiffness in the jaw and has_symptom stiffness in the rib cage. (Human Disease Ontology, DOID_7147))
VPS13A (chorea-acanthocytosis)
